# congenital dyserythropoietic anemia type IVb

Organism: Homo sapiens
Source: Alliance of Genome Resources disease annotations
Evidence codes: IAGP association of genotype and phenotype

A congenital dyserythropoietic anemia characterized by neonatal jaundice, hyperbilirubinemia, and severe congenital hemolytic anemia requiring transfusionn and that has material basis in homozygous or compound heterozygous mutation in the KLF1 gene on chromosome 19p13.13.

Associated genes (1):
- KLF1 (KLF transcription factor 1): implicated, IAGP

Identifier: DOID:0051002
Synonyms: CDAN4B; CDA, type IVb
Parent terms: is a congenital dyserythropoietic anemia
